# phosphatidylinositol 3-kinase catalytic subunit binding

Organism: Macaca mulatta
Source: Gene Ontology annotations
Aspect: molecular function
Evidence codes: IEA electronic annotation

Binding to the catalytic subunit of a phosphatidylinositol 3-kinase. The catalytic subunit catalyzes the addition of a phosphate group to an inositol lipid at the 3' position of the inositol ring.

Genes annotated directly (2):
- GSN (gelsolin): enables, IEA
- SACK1B (scaffolding CK1 anchoring protein B): enables, IEA

Identifier: GO:0036313
Synonyms: PI3K catalytic subunit binding
Parent terms: is a kinase binding; is a phosphatidylinositol 3-kinase binding
